Organism: Homo sapiens
Source: LncTarD

Negatively regulated targets (1):
- HOXA10 (homeobox A10): Endometriosis, ceRNA(miR-135b), cancer progression(+); PMID 33657670

Regulator (lncRNA or gene): CCDC80 (coiled-coil domain containing 80)
